Organism: Homo sapiens
Source: Enrichr library GO Biological Process 2026
Set type: genes annotated to a Gene Ontology biological process
Resource: http://www.geneontology.org/

Genes (9):
NUP107, CCDC182, NR5A1, LHFPL2, ZFP42, QSOX2, NR2F2, FSHR, CYP19A1

Gene list: Development of Primary Female Sexual Characteristics (GO:0046545)
